Gene set: PK-8
Species: Homo sapiens
Database: Enrichr library DepMap CRISPR GeneDependency CellLines 2023
Set type: genes whose CRISPR knockout reduces the fitness of a cancer cell line
Resource: https://depmap.org/

Genes (227):
ACACA, ADSS2, ALDOC, ANKRA2, ARHGEF7, ARID1A, ARID2, ARMCX6, ASF1B, ATIC, ATXN10, B3GAT3, B3GNT4, BAP1, BCAP31, BRD7, BTAF1, C1QTNF4, CA5A, CACNA1A, CAND2, CAPN5, CCDC137, CCDC74B, CDC25A,
CDC42BPB, CDK5RAP3, CDK6, CEP131, CEP97, CEPT1, CFAP57, CIAO2A, CLCC1, CMIP, CNN1, CNOT9, COASY, COG2, CPAMD8, CROCC, CSDE1, CUL2, CUL9, CYP2A13, DAND5, DENND10, DNAJB6, DNLZ, DPH2,
DPPA2, DUSP22, DUXA, EAF1, EFR3A, ELOF1, EXTL2, FAAP100, FAM50A, FASN, FIS1, FLII, FOSL1, FOSL2, FPGS, FRG2C, GART, GCN1, GET1, GJA3, GLTP, GMNN, GPATCH1, GRHL2, HAO2,
HAPLN2, HAPSTR1, HOXC4, HUS1, HYDIN, ICE2, ICMT, IDH3A, IGF1R, INTS10, IRS1, ITIH4, JUNB, KATNB1, KCNA10, KCTD9, KDM8, KIAA1143, KIFBP, KLF5, KMT5B, KRAS, KRTAP5-1, LAMTOR4, LIN37,
LLPH, LRRC15, LRRC37B, LST1, MAP1LC3A, MAP1LC3B, MAP2K1, MBTPS2, MCMBP, MED10, MED24, MED25, METTL1, METTL15, MIOS, MRPL14, MRPL24, MYBL2, NASP, NCKAP1, NCOA6, NDE1, NDUFA2, NDUFB4, NISCH,
NPB, NSMCE1, NTAN1, OLFML3, OR1D5, OR7C2, OST4, OTUD5, OVGP1, PARS2, PBX2, PCM1, PCNX3, PDCD6, PDCD6IP, PDZK1, PEBP1, PEF1, PIGH, PIK3CA, PLCD1, PMVK, PNKP, POC1A, PPM1J,
PPP6C, PRDX2, PRKRIP1, PRUNE1, PTAR1, RAB10, RAB6A, RABIF, RAF1, RBSN, RCOR2, RELA, RNASEH2C, RRAD, RRAGA, RRAGC, RSPH9, S100A11, SACK1C, SCAF1, SCG5, SETD2, SFR1, SINHCAF, SIVA1,
SLC3A2, SLC4A5, SLCO4A1, SLX9, SMIM3, SNAP29, SOCS5, SPATS1, SPIC, SSBP3, SSX5, STEEP1, STN1, STRIP1, STX4, STXBP3, SYNPO2L, TACC3, TBC1D10C, TEN1, TFAP4, TGFBR1, TLN1, TLN2, TM2D2,
TMEM230, TMEM61, TNNT2, TP63, TRIM54, TRIM61, TRMT2B, TWF1, TWNK, TYRO3, UAP1, UBA5, UBR5, UFL1, UFM1, USP32, VOPP1, VPS45, VPS4A, VPS4B, VPS8, WDR26, YPEL1, ZFAND5, ZMYND8,
ZNF469, ZNF593
